Organism: Homo sapiens
Source: Enrichr library Rare Diseases AutoRIF ARCHS4 Predictions
Set type: genes associated with a disease
Resource: https://amp.pharm.mssm.edu/geneshot/

Genes (200):
ABCA2, ACAP3, ADAM11, ADCY1, ADGRB2, ADGRL1, AGAP1, ANK2, AP2B1, APLP1, APP, ARF3, ARHGAP21, ARHGAP33, ARHGEF25, ARNT2, ASPNAT, ATN1, ATP13A2, ATP1A3, ATP2B2, ATP9A, ATXN7L3, B3GAT1, B4GALNT4,
BRSK1, BRSK2, BSN, BTBD2, C14orf132, CACNA1B, CACNG7, CADM3, CADM4, CALM3, CAMKK2, CAMSAP1, CASKIN1, CDC42BPB, CDK16, CELF3, CELSR2, CELSR3, CEP170B, CHD5, CIC, CLIP2, CLIP3, CLSTN3, CNTNAP1,
CORO2B, CPLX1, CPLX2, CSNK1E, CTIF, DAB2IP, DCLK1, DCTN1, DIRAS1, DLG4, DNAJB2, DNM1, DOCK3, DYNC1H1, DYNLL2, ENC1, EPB41L1, FAIM2, FAM131B, FAM163B, FAM168A, FAM168B, FBXL16, FBXL19, GABBR1,
GALNT17, GDI1, GIT1, GNAO1, GNB1, GRIK5, GRIN1, GTF2IP4, HCN2, HECTD4, HPCAL4, HUWE1, JPH3, KCNC3, KCNJ9, KCNQ2, KIF1A, KIF1B, KIF3C, KIF5A, KLC2, L1CAM, LMTK3, LRP3, LYNX1,
MAP1A, MAP2, MAP3K10, MAPK8IP1, MAPK8IP2, MAPK8IP3, MAPRE3, MAPT, MEGF8, MGAT5B, MPRIP, MTCL2, MTSS2, NCAM1, NCDN, NCS1, NDRG4, NEO1, NFASC, NLGN2, NMNAT2, NPTXR, NRXN2, NSG2, NYAP1,
OLFM1, OLFM2, PACS2, PACSIN1, PDZD4, PHF24, PHYHIP, PI4KA, PIANP, PIP5K1C, PKD1, PNMA8B, PPFIA3, PPP2R2C, PRKAR1B, PRRC2A, PRRC2B, PSD, PTMS, PTOV1, PTPRD, PTPRS, RAB11FIP3, RAB3A, RAB6B,
RAP1GAP, RBFOX2, RERE, RIMS3, RIMS4, RP5-1187M17.10, RUNDC3A, RUSC2, SBF1, SCAF1, SCAMP5, SCRN1, SEPTIN3, SEPTIN5, SEZ6L2, SLC12A5, SLC17A7, SLC22A17, SLC25A23, SLC6A17, SNAP91, SNCB, SOCS7, SPTAN1, SPTBN2,
SPTBN4, SREBF2, STMN3, STX1B, STXBP1, SULT4A1, SV2A, SYN1, SYN2, SYNGAP1, SYNGR1, SYP, SYT1, TAOK2, THRA, TMEM151B, TNPO2, TPPP, UBA1, UNC13A, UNC5A, YWHAG, YWHAH, ZBTB12, ZC3H7B

Gene list: Stargardt macular degeneration absent or hypoplastic corpus callosum mental retardation and dysmorphic features
